Organism: Homo sapiens
Source: CellMarker 2.0
Tissue: Breast
Condition: normal

Marker genes (5):
- MYLK (myosin light chain kinase): experiment (PMID 33950524)
- KRT5 (keratin 5): experiment (PMID 33950524)
- ACTA2 (actin alpha 2, smooth muscle): experiment (PMID 33950524)
- KRT14 (keratin 14): reported as CK14; experiment (PMID 31101720)
- SNAI2 (snail family transcriptional repressor 2): experiment (PMID 33950524)

Cell type: Basal cell, Breast
Cell Ontology: CL:0000646
Papers: A human organoid system that self-organizes to recapitulate growth and differentiation of a benign mammary tumor. Proceedings of the National Academy of Sciences of the United States of America 2019 (PMID 31101720) | A single-cell RNA expression atlas of normal, preneoplastic and tumorigenic states in the human breast. The EMBO journal 2021 (PMID 33950524)
